GO term: periplasmic space organization
Species: Escherichia coli K-12
Database: Gene Ontology annotations
Description: A process that is carried out at the cellular level which results in the assembly, arrangement of constituent parts, or disassembly of the periplasmic space, the region between the inner (cytoplasmic) and outer membrane in Gram-negative bacteria, or the inner membrane and cell wall in fungi.
Identifier: GO:0043580
Synonyms: periplasmic space organisation; periplasmic space organization and biogenesis
Parent terms: is a cellular component organization
Aspect: biological process
Evidence codes: IDA direct assay; IEA electronic annotation

Genes annotated directly (1):
- lpp (murein lipoprotein): acts upstream of or within, IDA PMID:29257832 | involved in, IEA
